venous
Homo sapiens, Harmonizome dataset GeneRIF Biological Term Annotations

Set type: biological term
Association: gene-biological term associations from literature-supported statements describing functions of genes
Measurement: association by literature curation

Genes (201):
ABI1, ABO, ACE, ADAMDEC1, ADGRB3, ADRB2, AGER, AGT, ALPL, AMACR, AMOT, ANG, ANGPT1, ANGPT2, ANGPTL4, ANKRD1, ANXA2, ANXA5, APOA1, APOE, APOH, AQP2, BAX, BCL2, BECN1,
BIRC5, C4BPA, C4BPB, CADM1, CCL5, CCM2, CDH1, CDH2, CLDN7, COL1A2, COL3A1, COMT, CPB2, CRP, CSF3, CST3, CX3CL1, CXCL8, CYBA, CYP1A1, CYP2C9, CYP3A5, DEFA1, DEFA3, DEFB4A,
DLL1, EDN1, EFNB2, EGFR, ENO2, EPHB2, ESR1, ESR2, F10, F11, F12, F13A1, F13B, F2, F2R, F3, F5, F7, F8, F9, FAS, FASLG, FGA, FGB, FGF7,
FGFR2, FGG, FLT1, FN1, FOXC2, FUT2, GALNT6, GGCX, GJA1, GLI1, GP1BA, GP6, GPX3, GSTA4, HABP2, HBA1, HFE, HIVEP1, HMOX1, HSPA1A, HSPA5, HSPD1, HTR1A, IDO1, IGF1R,
IL10, IL6, INHA, INHBB, ITGA2, ITGA2B, ITGAM, ITGB2, ITGB3, JAK2, JUN, KCNJ11, KDR, KIF2C, KNG1, KRIT1, LAMB3, LEP, LIPG, LMNA, LPA, LPL, LRP1, MDK, MET,
MGP, MIR10A, MIR124-3, MIR146A, MIR155, MIR335, MMP13, MMP14, MMP2, MMP9, MTHFR, MTOR, MTR, MUC5B, MYC, NEWENTRY, NFE2L2, NFKB1, NOS3, NR2F2, NR4A1, P2RX5, PDCD10, PDGFRB, PECAM1,
PEPD, PF4, PGR, PLA2G7, PLAT, PLAU, PON1, PPARD, PRL, PROC, PROCR, PROS1, PROX1, PROZ, PTAFR, PTCH1, PTEN, PTGS2, RECK, S1PR1, SAA1, SDC4, SELE, SELP, SERPINA10,
SERPINC1, SERPINE1, SHBG, SHC1, SHH, SNAI2, STAT4, STXBP5, TAF1, TBX20, TEK, TFPI, TGFB1, THBD, TLR2, TLR4, TNF, TNFRSF11B, TNFRSF1A, TNFSF4, TP53, TYMP, VEGFA, VKORC1, VWF,
WWC1
